Organism: Rattus norvegicus
Source: Reactome, Enrichment Map gene sets
Note: members projected from human orthologs

Genes (61):
- Cdc16 (cell division cycle 16)
- Ube2c (ubiquitin-conjugating enzyme E2C)
- Psma2 (proteasome 20S subunit alpha 2)
- Pttg1 (PTTG1 regulator of sister chromatid separation, securin)
- Psmd13 (proteasome 26S subunit, non-ATPase 13)
- Psmd1 (proteasome 26S subunit, non-ATPase 1)
- Psmd2 (proteasome 26S subunit ubiquitin receptor, non-ATPase 2)
- Anapc10 (anaphase promoting complex subunit 10)
- Psmd11 (proteasome 26S subunit, non-ATPase 11)
- Ube2s (ubiquitin-conjugating enzyme E2S)
- Anapc4 (anaphase promoting complex subunit 4)
- Psmb6l1 (proteasome 20S subunit beta 6 like 1)
- Psmc2 (proteasome 26S subunit, ATPase 2)
- Ccnb1 (cyclin B1)
- Ccna2 (cyclin A2)
- Psma5 (proteasome 20S subunit alpha 5)
- Cdc20 (cell division cycle 20)
- Psma4 (proteasome 20S subunit alpha 4)
- Anapc7 (anaphase promoting complex subunit 7)
- Anapc5 (anaphase-promoting complex subunit 5)
- Psma3 (proteasome 20S subunit alpha 3)
- Ccna1 (cyclin A1)
- Psmb5 (proteasome 20S subunit beta 5)
- Psmb3 (proteasome 20S subunit beta 3)
- Ubb (ubiquitin B)
- Ube2e1 (ubiquitin-conjugating enzyme E2E 1)
- Psmb2 (proteasome 20S subunit beta 2)
- Psmc4 (proteasome 26S subunit, ATPase 4)
- Psmd3 (proteasome 26S subunit, non-ATPase 3)
- Cdc26 (cell division cycle 26)
- Ubc (ubiquitin C)
- Cdc23 (cell division cycle 23)
- Psma6 (proteasome 20S subunit alpha 6)
- Anapc15 (anaphase promoting complex subunit 15)
- Adrm1 (ADRM1 26S proteasome ubiquitin receptor)
- Psmb6 (proteasome 20S subunit beta 6)
- Psmd12 (proteasome 26S subunit, non-ATPase 12)
- Psmd8 (proteasome 26S subunit, non-ATPase 8)
- Psma7 (proteasome 20S subunit alpha 7)
- Cdc27 (cell division cycle 27)
- Psmc3 (proteasome 26S subunit, ATPase 3)
- Anapc1 (anaphase promoting complex subunit 1)
- Psmb1 (proteasome 20S subunit beta 1)
- Psmb4 (proteasome 20S subunit beta 4)
- Ubbl1 (ubiquitin B like 1)
- Psma1 (proteasome 20S subunit alpha 1)
- Nek2l1 (NIMA (never in mitosis gene a)-related kinase 2-like 1)
- Bub1b (BUB1 mitotic checkpoint serine/threonine kinase B)
- Anapc16 (anaphase promoting complex subunit 16)
- Psmc5 (proteasome 26S subunit, ATPase 5)
- Rps27a (ribosomal protein S27a)
- Psmd7 (proteasome 26S subunit, non-ATPase 7)
- Psmd14 (proteasome 26S subunit, non-ATPase 14)
- Psmc1 (proteasome 26S subunit, ATPase 1)
- Psmc6 (proteasome 26S subunit, ATPase 6)
- Cdk1 (cyclin-dependent kinase 1)
- Psmb7 (proteasome 20S subunit beta 7)
- Anapc2 (anaphase promoting complex subunit 2)
- Psmd6 (proteasome 26S subunit, non-ATPase 6)
- Mad2l1 (mitotic arrest deficient 2 like 1)
- Ube2d1 (ubiquitin-conjugating enzyme E2D 1)

Pathway: APC C:Cdc20 mediated degradation of mitotic proteins
Identifier: 10184727
